DGIdb Drug Targets 2026
Organism: Homo sapiens
Source: Harmonizome
Sets of proteins targeted by drugs by data aggregation

2-OLEOYL-LPA: LPAR2, LPAR3, GPR35, LPAR1
BAY-73-1449: PTGIR
Α-CONOTOXIN MII: CHRNA5, CHRNA6, CHRNA3
EFWSLAAPQRF-NH2: NPFFR2, NPFFR1
GSK-625137A: YES1
LTC4: GPR17, CYSLTR2, CYSLTR1, FPR2
AMG-167: SOST
IRAK3 PROTAC 23: IRAK3
HYPOXIS HEMEROCALLIDEA ROOT EXTRACT: PRL
COMPOUND 1 [PMID: 10498202]: CTSD
AFAMELANOTIDE ACETATE: MC1R
[125I]GDNF (RAT): GFRA1
AMILORIDE HYDROCHLORIDE: SCNN1A, SCNN1B, SCNN1G, HSD17B10
LEVOMETHADYL ACETATE HYDROCHLORIDE: OPRM1
AMLODIPINE BENZOATE: CACNA1F, CACNA1D, CACNA1S, CACNA1C
AD 337: SLC6A4, SLC6A2
COMPOUND II [PMID: 29351497]: RGS17
MRS2802: P2RY14
COMPOUND 9A [PMID: 22266036]: GRM1
PEPSTATIN: RECQL
  A peptide that has formula C34H63N5O9. (Chemical Entities of Biological Interest Ontology, CHEBI_7989)
HYDROXYSTILBAMIDINE ISETHIONATE: UBE2N, RACGAP1, RAD52, POLB, KDM4E
COMPOUND 9 [PMID: 1738140]: DNPEP
COMPOUND 29 [PMID: 36356320]: FGFR4, FGFR2, FGFR3, FGFR1
COMPOUND 23 [PMID: 17600705]: TXK, LYN, SYK, LCK
MC2050: TNKS2, TNKS, PARP2, PARP1
LPS: TLR4
JNJ-10397049: HCRTR1, HCRTR2
ARGININE BUTYRATE: TK1
AWD-12-281: PDE4A, PDE4B, PDE4D
COMPOUND 10 [PMID: 34989568]: NR2E1
